GOCC_CARGO_RECEPTOR_COMPLEX
Homo sapiens, MSigDB 2026.2.Hs, GO cellular component

cargo receptor complex

Exact source: GO:0062137

Members (5):
- LRP1 (LDL receptor related protein 1)
- MCFD2 (multiple coagulation factor deficiency 2, ER cargo receptor complex subunit)
- ERGIC3 (ERGIC and golgi 3)
- ERGIC2 (ERGIC and golgi 2)
- LMAN1 (lectin, mannose binding 1)
